Organism: Candida tropicalis MYA-3404
Source: Gene Ontology annotations
Aspect: biological process
Evidence codes: IEA electronic annotation

Genes annotated directly: acts upstream of or within, IEA (5):
MET8, MET1, HEM13, HEM14, CTRG_02022

Further genes annotated to more specific terms (5):
- HEM15 (ferrochelatase)
- CTRG_05324 (protoheme IX farnesyltransferase)
- COX15 (Cox15p)
- HEM1 (5-aminolevulinate synthase)
- HEM3 (hydroxymethylbilane synthase)

GO term: porphyrin-containing compound biosynthetic process
The chemical reactions and pathways resulting in the formation of any member of a large group of derivatives or analogs of porphyrin. Porphyrin consists of a ring of four pyrrole nuclei linked each to the next at their alpha positions through a methine group.
Identifier: GO:0006779
Parent terms: is a porphyrin-containing compound metabolic process; is a tetrapyrrole biosynthetic process
Child terms with annotated genes: heme biosynthetic process (7)
